# Adipor2

Organism: Mus musculus
Source: miEAA, NPInter mature

microRNAs (11):
mmu-miR-124-3p mmu-miR-132-3p mmu-miR-150-3p mmu-miR-19a-3p mmu-miR-19b-3p mmu-miR-212-3p mmu-miR-425-3p mmu-miR-483-3p mmu-miR-489-3p mmu-miR-674-3p mmu-miR-693-3p
